Senior-Loken syndrome 8
Xenopus tropicalis, Alliance of Genome Resources disease annotations

A Senior-Loken syndrome that has material basis in homozygous or compound heterozygous mutation in the WDR19 gene on chromosome 4p14.

Identifier: DOID:0061282
Synonyms: SLSN8
Parent terms: is a Senior-Loken syndrome
Evidence codes: IEA electronic annotation

Associated genes (1):
- wdr19 (WD repeat domain 19): implicated via orthology, IEA based on WDR19 (Hsa)
